Organism: Homo sapiens
Source: Gene Ontology annotations
Aspect: cellular component
Evidence codes: IBA biological aspect of ancestor; IDA direct assay; IEA electronic annotation; IMP mutant phenotype

Genes annotated directly (9):
- TNNC2: part of, IDA PMID:17194691; IBA
- TNNT1: part of, IMP PMID:15665378; IDA PMID:18032382; IEA; IBA
- TNNI2: part of, IDA PMID:17194691; IEA; IBA
- TNNT2: part of, IDA PMID:12093807; IDA PMID:12186860; IDA PMID:2530435; IEA; 1 more
- TNNI3: part of, IDA PMID:10806205; IDA PMID:10850966; IDA PMID:12093807; IDA PMID:7957210; 2 more
- PVALEF (parvalbumin like EF-hand containing): part of, IBA
- TNNC1: part of, IDA PMID:10850966; IDA PMID:12093807
- TNNI1: part of, IEA; IBA
- TNNT3: part of, IDA PMID:17194691; IDA PMID:8987992; IDA PMID:9724539; IEA; 1 more

GO term: troponin complex
A complex of accessory proteins (typically troponin T, troponin I and troponin C) found associated with actin in muscle thin filaments; involved in calcium regulation of muscle contraction.
Identifier: GO:0005861
Parent terms: is a protein-containing complex; part of striated muscle thin filament
Child terms with annotated genes: cardiac Troponin complex (3)
